rno-miR-1843a-3p
Rattus norvegicus, miRDB v6.0

Method: targets predicted by MirTarget, scored from 50 to 100; a score above 80 is most likely real

Predicted targets, score 80 to 90 (1):
Zfp644

Predicted targets, score 90 to 100 (2):
Ndc1 Slamf6
